Organism: Schizosaccharomyces pombe
Source: Gene Ontology annotations
Aspect: molecular function
Evidence codes: IBA biological aspect of ancestor

Genes annotated directly (1):
- pcs60 (acetyl-CoA ligase): enables, IBA

GO term: medium-chain fatty acid-CoA ligase activity
Catalysis of the reaction: a medium-chain fatty acid + ATP + CoA = a medium-chain fatty acyl-CoA + AMP + diphosphate. A medium-chain fatty acid has an aliphatic tail containing 6 to 12 carbons.
Identifier: GO:0031956
Synonyms: medium-chain fatty-acid-CoA ligase activity; medium-chain-fatty-acid-CoA ligase activity
Parent terms: is a fatty acid-CoA ligase activity
